microRNA set: SCMH1
Species: Homo sapiens
Database: miEAA, miRTarBase mature

microRNAs (5):
- hsa-let-7e-5p
- hsa-miR-10b-5p
- hsa-miR-192-5p
- hsa-miR-215-5p
- hsa-miR-532-3p
